microRNA set: Tumor Cell Radiation Sensitivity
Species: Homo sapiens
Database: miEAA, TAM Function precursor

microRNAs (3):
hsa-mir-21 hsa-mir-223 hsa-mir-525
